Gene set: calcium channel regulator activity (GO:0005246)
Species: Drosophila melanogaster
Database: FlyEnrichr library GO Molecular Function 2018
Set type: genes annotated to a Gene Ontology molecular function

Genes (9):
CG42541 inaF-B inaF-D Rgk1 Rgk2 Rgk3 Stim stj stol
